Organism: Caenorhabditis elegans
Source: Gene Ontology annotations
Aspect: biological process
Evidence codes: IBA biological aspect of ancestor

Genes annotated directly (2):
- hint-1 (Histidine triad nucleotide-binding protein 1): involved in, IBA
- ntfc-1 (Cytosolic purine 5'-nucleotidase): involved in, IBA

Further genes annotated to more specific terms (23):
- gpd-1 (Glyceraldehyde-3-phosphate dehydrogenase 1)
- pfk-1.1 (ATP-dependent 6-phosphofructokinase 1)
- tpi-1 (Triosephosphate isomerase)
- enol-1 (Enolase)
- gpd-2 (Glyceraldehyde-3-phosphate dehydrogenase 2)
- pyk-1 (Pyruvate kinase)
- aldo-2 (Fructose-bisphosphate aldolase 2)
- C50D2.7 (putative ADP-dependent glucokinase)
- hxk-1 (Phosphotransferase)
- pfk-1.2 (ATP-dependent 6-phosphofructokinase 2)
- gpd-4 (Glyceraldehyde-3-phosphate dehydrogenase 4)
- pgk-1 (putative phosphoglycerate kinase)
- pde-2 (putative 3',5'-cyclic phosphodiesterase pde-2)
- hxk-2 (Phosphotransferase)
- gpd-3 (Glyceraldehyde-3-phosphate dehydrogenase 3)
- aldo-1 (Fructose-bisphosphate aldolase 1)
- hxk-3 (Phosphotransferase)
- pyk-2 (Pyruvate kinase)
- pde-4 (Phosphodiesterase;putative 3',5'-cyclic-AMP phosphodiesterase pde-4)
- ipgm-1 (2,3-bisphosphoglycerate-independent phosphoglycerate mutase)
- mig-23 (Nucleoside-diphosphatase mig-23)
- apy-1 (Apyrase apy-1)
- gpi-1 (Glucose-6-phosphate isomerase)

GO term: purine ribonucleotide catabolic process
The chemical reactions and pathways resulting in the breakdown of a purine ribonucleotide, a compound consisting of ribonucleoside (a purine base linked to a ribose sugar) esterified with a phosphate group at either the 3' or 5'-hydroxyl group of the sugar.
Identifier: GO:0009154
Synonyms: purine ribonucleotide breakdown; purine ribonucleotide catabolism; purine ribonucleotide degradation
Parent terms: is a purine nucleotide catabolic process; is a purine ribonucleotide metabolic process; is a ribonucleotide catabolic process
Child terms with annotated genes: cAMP catabolic process (1); ADP catabolic process (20); cGMP catabolic process (1); GDP catabolic process (2)
